SM2L.ap
Caenorhabditis elegans, WormBase anatomy annotations

post-embryonic cell of pedigree SM2L.ap

Identifier: WBbt:0007316
Parent terms: is a post-embryonic cell

Genes expressed here (1):
- dig-1 (Mesocentin): WBPaper00028377
